Organism: Escherichia coli K-12 MG1655
Source: iModulonDB, dataset precise278
Method: independent component analysis of an RNA expression compendium
Expression variance explained: 0.00%

Member genes:
- plaR (b3574): DNA-binding transcriptional repressor YiaJ [Transcription]
- yiaK (b3575): 2,3-diketo-L-gulonate reductase [Energy production and conversion]
- yiaL (b3576): DUF386 domain-containing protein YiaL [Carbohydrate transport and metabolism]
- yiaM (b3577): 2,3-diketo-L-gulonate:Na(+) symporter - membrane subunit [Carbohydrate transport and metabolism]
- yiaN (b3578): 2,3-diketo-L-gulonate:Na(+) symporter - membrane subunit [Inorganic ion transport and metabolism]
- yiaO (b3579): 2,3-diketo-L-gulonate:Na(+) symporter - periplasmic binding protein [Carbohydrate transport and metabolism]
- lyxK (b3580): L-xylulose kinase [Carbohydrate transport and metabolism]
- sgbH (b3581): 3-keto-L-gulonate-6-phosphate decarboxylase SgbH [Carbohydrate transport and metabolism]
- sgbU (b3582): putative L-xylulose 5-phosphate 3-epimerase [Carbohydrate transport and metabolism]
- sgbE (b3583): L-ribulose-5-phosphate 4-epimerase SgbE [Carbohydrate transport and metabolism]

iModulon: YiaJ iModulon
Regulator: PlaR
Function: Ascorbate utilization
Category: Carbon Source Utilization
Overlap with the known regulon: precision 100%, recall 91%
